# intrinsic component of fungal-type vacuolar membrane (GO:0071628)

Organism: Saccharomyces cerevisiae
Source: YeastEnrichr library GO Cellular Component 2018
Set type: genes annotated to a Gene Ontology cellular component

Genes (9):
- RTC2 (cationic amino acid transporter)
- MCH4 (Mch4p)
- MCH5 (riboflavin transporter)
- ATG22 (Atg22p)
- YPQ1 (cationic amino acid transporter)
- VTC5 (Vtc5p)
- MCH2 (Mch2p)
- YPQ2 (Ypq2p)
- ESBP6 (Esbp6p)
